GO term: methyltransferase activity
Species: Nakaseomyces glabratus CBS 138
Database: Gene Ontology annotations
Description: Catalysis of the transfer of a methyl group to an acceptor molecule.
Identifier: GO:0008168
Parent terms: is a transferase activity, transferring one-carbon groups
Child terms with annotated genes: C-methyltransferase activity (2); N-methyltransferase activity (7); RNA methyltransferase activity (14); protein methyltransferase activity (7); S-adenosylmethionine-dependent methyltransferase activity (21)
Aspect: molecular function
Evidence codes: IDA direct assay; IEA electronic annotation; IMP mutant phenotype

Genes annotated directly (2):
- SET1 (histone methyltransferase SET1): enables, IMP PMID:36108742
- SET2 (histone methyltransferase SET2): enables, IDA PMID:33722894

Genes annotated directly: enables, IEA (24):
CAGL0J10032g, CAGL0J09988g, CAGL0E01925g, CAGL0I10989g, CAGL0K01991g, CAGL0M02145g, CAGL0I07667g, CAGL0I09240g, CAGL0K01859g, CAGL0J06710g, CAGL0E01903g, CAGL0H10252g, CAGL0B00484g, CAGL0B04961g, CAGL0B01485g, CAGL0H08954g, MET1, CAGL0E06314g, CAGL0F08525g, CAGL0K10010g, CAGL0F03201g, CAGL0L12408g, MTQ2, CAGL0E04532g

Further genes annotated to more specific terms (17):
ERG6, CAGL0M06809g, CAGL0L10846g, OPI3, CAGL0E00363g, CAGL0L07678g, CAGL0F03839g, CAGL0K06457g, CAGL0M06941g, CAGL0B01881g, HMT1, CAGL0H04807g, CAGL0K08360g, CAGL0I07601g, CAGL0C00517g, CAGL0H10406g, CAGL0B00220g
